symmetric synapse (GO:0032280)
Mus musculus, miEAA, GO Annotations indirect mature

microRNAs (10):
- mmu-miR-24-3p
- mmu-miR-15a-5p
- mmu-miR-541-5p
- mmu-miR-7b-5p
- mmu-miR-324-3p
- mmu-miR-190a-5p
- mmu-miR-3473c
- mmu-miR-26a-5p
- mmu-miR-343
- mmu-let-7b-5p
